Organism: Homo sapiens
Source: miEAA, miRPathDB Reactome mature

microRNAs (17):
- hsa-miR-100-5p
- hsa-miR-130a-3p
- hsa-miR-130b-3p
- hsa-miR-301a-3p
- hsa-miR-301b-3p
- hsa-miR-365a-3p
- hsa-miR-3666
- hsa-miR-378a-3p
- hsa-miR-4295
- hsa-miR-454-3p
- hsa-miR-488-3p
- hsa-miR-615-3p
- hsa-miR-651-3p
- hsa-miR-653-5p
- hsa-miR-6716-5p
- hsa-miR-6730-5p
- hsa-miR-99a-5p

microRNA set: PTK6 Regulates RTKs and Their Effectors AKT1 and DOK1
